BORCS5 (Homo sapiens): relations recorded in MSigDB transcription factor motif sets

BORCS5 has its expression controlled by GTF3A; REPIN1; SP1.